GO0042165 neurotransmitter binding
Homo sapiens, miEAA, miRWalk GO mature

microRNAs (2):
hsa-miR-125b-5p, hsa-miR-335-5p
